development of animal secondary male sexual characteristics
Mus musculus, Gene Ontology annotations

The process whose specific outcome is the progression of the secondary male sexual characteristics over time, from their formation to the mature structures. In male mammals, examples include growth of axillary, chest, and pubic hair, voice changes, and testicular/penile enlargement. Development occurs in response to sex hormone secretion.

Identifier: GO:0046544
Synonyms: development of secondary male sexual characteristics; development of secondary male sexual characteristics, sensu Metazoa
Parent terms: is a development of animal secondary sexual characteristics; part of male sex differentiation
Aspect: biological process
Evidence codes: IEA electronic annotation; IGI genetic interaction; IMP mutant phenotype

Genes annotated directly (3):
- Stat5a (signal transducer and activator of transcription 5A): acts upstream of or within, IGI with Stat5b PMID:9630227; IMP PMID:9630227 | involved in, IEA
- Stat5b (signal transducer and activator of transcription 5B): acts upstream of or within, IGI with Stat5a PMID:9630227; IMP PMID:9630227 | involved in, IEA
- Lhcgr (luteinizing hormone/choriogonadotropin receptor): acts upstream of or within, IMP PMID:11145748
